Organism: Homo sapiens
Source: Enrichr library Rummagene transcription factors
Set type: gene sets mined from supplementary tables of open-access papers
Resource: https://rummagene.com/

Genes (13):
- ITGB6 (integrin subunit beta 6)
- PLEKHH2 (pleckstrin homology, MyTH4 and FERM domain containing H2)
- PML (PML nuclear body scaffold)
- NEGR1 (neuronal growth regulator 1)
- CFAP65 (cilia and flagella associated protein 65)
- GPR155 (G protein-coupled receptor 155)
- VWDE (von Willebrand factor D and EGF domains)
- TRARG1 (trafficking regulator of GLUT4 (SLC2A4) 1 (gene/pseudogene))
- RAB3GAP1 (RAB3 GTPase activating protein catalytic subunit 1)
- MTUS1 (microtubule associated scaffold protein 1)
- IL12RB1 (interleukin 12 receptor subunit beta 1)
- ZRANB3 (zinc finger RANBP2-type containing 3)
- PROM2 (prominin 2)

Gene set: PMC3470785-NIHMS377161-supplement-14.pdf-481-ZNF708 ZNF708
Study: PMC3470785
